ZTTK syndrome
Danio rerio, Alliance of Genome Resources disease annotations

A syndrome characterized by delayed psychomotor development and intellectual disability that has material basis in heterozygous mutation in the SON gene on chromosome 21q22.

Identifier: DOID:0060953
Synonyms: SON-RELATED CONDITION; Zhu-Tokita-Takenouchi-Kim syndrome; ZTTK MULTIPLE CONGENITAL ANOMALIES-MENTAL RETARDATION SYNDROME; ZTTKS
Parent terms: is a autosomal dominant disease; is a intellectual disability; is a syndrome; is a Musculoskeletal Abnormalities; is a Multiple Abnormalities; is a Psychomotor Disorders
Evidence codes: IEA electronic annotation

Associated genes (1):
- sona (SON DNA and RNA binding protein a): implicated via orthology, IEA based on SON (Hsa), Son (Mmu)
